18844975-Table1b
Homo sapiens, Harmonizome dataset GeneSigDB Published Gene Signatures

Study: PMID:18844975
Link: http://genesigdb.org/genesigdb/signaturedetail.jsp?signatureId=18844975-Table1b
Set type: PubMedID
Association: gene-PubMedID associations by PubMedID of publication reporting gene signature
Measurement: association by data aggregation

Genes (26):
PRDX6 MRPS15 PANX2 CALM1 TRPV2 FRMD8 SYTL4 IGF2 MS4A6A MDC1 HERPUD1 CDC14A ADHFE1 DNAJB6 OLFML2B RPS16 TEKT2 DHRS4 CHST1 RCBTB2 SMPD3 PRICKLE1 TTF2 LYPLA2 ADD3
NPTXR
